Organism: Homo sapiens
Source: Harmonizome dataset ENCODE Histone Modification Site Profiles (part 1 of 2)
Set type: histone modification site profile
Association: gene-histone modification site profile associations by modification of histone near gene in cell line
Measurement: histone DNA-binding by ChIP-seq

Genes (4407):
NMT1, NFATC2IP, STT3A, LYSMD4, CMBL, ZNF385A, RPS2, HMBS, SNORD33, ZKSCAN3, TSLIG1, PSMB6, CTDP1, TPM2, VPS50, SLC35B2, SLC35B4, MRPL10, FAAP100, MIR937, TRIP4, CARD8, NFU1, CEP164, FABP3,
GTF2H3, LRRC46, LOC283299, PRKCD, SH3BGRL3, BMS1P4, MAN1B1, TMEM267, ZC3HC1, E2F4, DTNBP1, SNORD65, OSGEPL1, PEX1, DHFR2, QARS, ROCK1P1, SNRNP48, YARS2, SQSTM1, ZNF790, REL, HMOX1, NT5C, PDE12,
HSPA8, OSTM1, CHURC1-FNTB, UVSSA, LOC100133091, BRCA2, GOLGA5, SPTSSB, NOL8, SMIM15, LIN37, SPAG5, GRHPR, EMG1, HEATR5B, FTSJ1, BRMS1L, SDHAF4, EID1, ATPAF1, RAD51, TWNK, SNORA80B, EIF2S1, LLPH,
ZNF792, SNORA23, MCCC1, ATP13A2, SYDE1, NOP16, COX7B, EMC10, HNRNPA1L2, SHMT2, TDRKH, RPLP0, LOC728554, GNL3, PGRMC2, SIRT3, ZNF91, LOC100630918, CRABP1, CLCN6, NEMP1, ZNF500, ANKS3, MGST3, TSLIG3A,
MRPL4, WASH2P, NOP10, ATG4D, IMMP2L, PSEN2, NOC2L, LPCAT4, ANKRD39, DICER1-AS1, ACYP1, RPL39, BLMH, RCN2, ALDH2, POLR2L, MIR20A, RPS19BP1, CDK5RAP3, GPS1, GYS1, RNF185, RPL13A, TFIP11, ZW10,
TMEM129, C10orf88, ABHD8, LAMB2, DNAL4, RPL22L1, CCNDBP1, MIR96, CDK11A, SFR1, SNORD18A, MEAF6, RPS23, FPGS, SYS1-DBNDD2, TTC27, HPDL, BICDL1, TTC7A, EXOC1, SCARNA6, CALCOCO2, MMP24, MAP1S, THAP7-AS1,
SF3B4, TIGD5, TOMM22, ENTR1, VPS13C, PIGS, GPI, TSPAN7, ZFYVE21, VPS39, INO80E, ASF1B, DNTTIP2, SNORD35B, TBCB, TLN1, EID2, BLTP2, PKMYT1, TSEN54, BRWD1-AS1, CIDECP1, EIF2B2, SNORD1B, SNORD105,
FADS3, SATB1, GFM1, EIF4A2, DXO, ZSCAN31, PLIN3, ST20-MTHFS, DGAT1, RAD51B, INTS1, NDUFAF3, ATG4A, LMF2, MIEF2, ZBTB20, MIR205HG, TACC3, DZIP1, ISG20, JMJD7-PLA2G4B, PDPR, PRPF6, NECAP1, FAM219B,
H2BC26, TTTY18, ARHGEF1, TEAD3, NLGN1, COPS6, POLA2, ZNF239, CIZ1, TBCC, RTF2, PGM3, SNHG20, TMUB1, DAZAP2, TAB1, CHST6, STAG3L4, ZDHHC22, MIR205, THOC3, RCBTB1, DDX59, JTB, RFXANK,
MRPL47, AXL, RBM22, EIF2AK1, UBE2S, RPL36, RTN4R, CCDC117, SLC25A27, TMEM150A, SKA1, MTFP1, LINC00265, POFUT2, CPSF2, HELB, TRIM23, TCF15, LMAN2L, MIR4642, BEX3, PYGO2, GAREM2, GID4, DBI,
SCAMP3, MVP, RHNO1, ZNF398, COG6, NMRK2, ZNF638, CA14, GINS3, ZNF805, EIF2D, FANCE, GINS4, RIMOC1, LOC150776, ZNF700, STRADB, ABHD11, SNORD55, UQCRH, NFKBIA, SPHK2, NAB2, PDCL3, PODXL2,
TYRO3, BLTP1, MED1, ZMYND12, LOC100506023, USP20, POLR3A, MRPL23, EDEM2, MARVELD2, ZNF777, RPL7A, OAZ3, FASTKD5, NUDC, HNRNPA1, TMEM160, VPS33A, RNASEH2A, GK5, RAC3, ZFAS1, GATB, B4GALT2, SCARNA15,
IQGAP3, SPSB2, KIF14, ENTPD7, SNORD11B, FECH, TMEM238, DUSP11, ERVFRD-1, KCTD14, LIG1, GALM, THAP3, RTF1, BAGE4, CHAMP1, MORN4, KDM5D, GSTT1, PSMD5, CFAP36, METTL21A, ZNF165, POGLUT1, MYO19,
GPR162, NEURL4, MIR1248, STX1B, MIR4683, C15orf61, SAMM50, ATPAF2, C2orf68, GUSBP11, CHDH, CILK1, ZNF133, NTHL1, ZBTB33, ACAP3, RRN3, MED16, RPS20, SMG9, DHDDS, UCK1, ATF6, SNORD48, PCOTH,
SLCO1A2, PHOSPHO2, TYW3, TEDC2, USP27X, AKNA, TMEM138, TMEM67, ATG2B, PNPLA2, NUDT16, TMEM79, ZNF200, ID2, LRRFIP1, EAF1, RPL10, HELQ, STN1, CCT6A3P, LOC100132356, MIR130B, TRIM5, AARS2, FKBPL,
APOE, COMMD2, MTCP1, UBXN8, SPG21, BRME1, VPS13D, GPATCH4, TPR, ZBTB17, VPS18, CDK2, SNORD102, LOC642361, ZNF335, RIDA, RHOT2, LHFPL6, CC2D1B, TRIML2, APEX2, FOXH1, PPM1J, LOC285074, PKN1,
GCN1, PHLPP2, RP9, PTPDC1, SELENOV, APOLD1, ZNF706, CEP44, NBR1, CENPL, PBXIP1, TBL2, MORN1, SLC49A4, PRSS8, TAF6L, NFKBIE, MIR4658, ARMC1, ESPL1, ZNF407, PEX19, DOCK9, TMUB2, CAD,
KCTD5, EDF1, ADCY6, POLR3F, MIR4648, AP1G2, PTTG1, NSDHL, MAK16, WDR83OS, DCLRE1C, SEPTIN2, RPL36A-HNRNPH2, B4GALT7, TUBD1, CCDC180, UFD1, TOMM6, ZNF561, INTS7, ZNF527, MYD88, DNAJC9, PLPP5, ATP5MGL,
CNEP1R1, MAT2A, ZNF605, H2BC17, BICDL2, PSMC1, RGS2, SPAST, ARFGAP1, MIR4657, MIR550A2, DDX27, CHST3, ACADVL, CYCS, SNORA6, THAP7, ATP5PB, NOL6, SNORD38B, TPP1, ZNF740, ADAMTS16, GPER1, MIER3,
NOL12, IL17RA, PILRB, ZFP14, ZNF682, DHRS12, FTL, MIR3192, SSRP1, SNORD123, PDPK1, H2AC8, SDHAF1, ATP7A, SUMF1, AGRN, ZDHHC24, LOC100505658, CLDN20, GADD45A, ACACA, MATCAP1, IRF2BP1, KRTAP10-12, GABRA5,
FIRRM, CACNA1A, ZNF286A, FAHD2A, LPAR2, ZBTB45, PIDD1, SNORD21, ACAA2, SLC18B1, TMEM59, ARMC7, MYLK-AS1, IRGQ, LOC100506713, ZNF461, CENPA, RPS6KA1, RARG, DMAC1, SSR4, DNAJB9, GPS2, EIF2A, BRF2,
MMP14, CCDC43, HIGD2B, MIR302D, TMEM120B, NAT9, NT5C3B, SNORD58A, TBC1D2, HMCES, NANP, SDHC, EAPP, SYF2, TMEM179B, MIR1292, WDR18, H2BC9, BLOC1S1-RDH5, CORO1B, ZNF701, ELP1, SNORD96B, TUBGCP6, OST4,
CD55, TPRG1L, LDAF1, PMEL, RAB1B, MFSD11, GTSE1-DT, CHAF1B, CHAF1A, SYNJ2, ERGIC3, CTSA, DPY19L3, ZNF783, SPSB1, STK39, MRPS22, XRCC1, TMED8, PRUNE2, TIMP1, SLC29A3, CTPS2, GGT7, SRSF5,
GLTP, MYCBP, MSRB2, PSMB4, RPL28, C18orf54, SOCS1, ZNG1B, MIR141, SAP130, HINT1, SNORA2B, BMP2, PIWIL2, PHKG2, PSMB10, MPV17, ZNF689, ZKSCAN2, ZNHIT1, TELO2, SAMHD1, ERVMER34-1, DNAJC17, FBXL18,
FEZ2, SNORD16, MIR4519, NXPE3, PRR19, ALKBH6, CACNG7, UBN1, FKBP11, TOR1A, PPWD1, ZNF33A, KMT2D, LARP1, H1-10, SNORD46, RPGR, RAN, CCDC107, GPR183, ARPC2, TMEM198B, PEX5L, TMEM42, FKBP15,
PTENP1, PDXDC2P-NPIPB14P, EMD, LOC100507462, RRP12, RAB4B-EGLN2, WWP2, BRD8, MIR3664, NF2, ACY1, RTEL1, TTF2, GTPBP10, GRIPAP1, CTH, ESRP1, TPMT, NCBP3, GLT8D1, PPIF, DCAF11, MIR4768, RNF217, ZFP64,
XPC, KIF4A, CSTF2T, FLAD1, OGFOD2, HUS1, ZNF18, ZNF583, MIR4254, TSPAN33, AP3M2, MIGA2, ZNF573, DNAAF9, OXNAD1, LOC729609, ADPRS, TTC9C, XAB2, GRIA4, BEX4, MRPL20, PC, PRDX2, ARL16,
RPS27, PPT1, EFNA4, ADI1, GDPD2, PMPCB, CSKMT, GFM2, MIR1307, FKTN, MTCH2, HAGH, CD2BP2, ERBB2, SLC35G1, IZUMO1, PPP1R15A, CCDC142, PDCD7, RWDD2A, PYCR1, DNASE1L1, JAM3, SNORD126, PFKL,
STON1, SNORD83A, GAPDH, DGKE, BST2, MUM1, MRPL58, PIGT, SMARCD1, SNORA69, TMEM198, ZNF428, ANKRD13D, RPAP3, PFKFB4, PLD3, ATG10, THY1, TUFM, NAGLU, POP5, PLIN2, CEP128, PHPT1, VRK3,
SAP30L, CCT6B, PRDX6, USP35, RGS17, TMEM132A, TM2D1, TUBB6, PFDN5, DHRS1, CMTR2, ZFP42, SIRT2, SURF6, TNFRSF12A, ZNF544, RMDN1, SURF2, ZNF780B, LRRC41, ZNF593, EXTL2, SENP7, CHMP5, PSMC3,
NDUFB10, ZNF696, IGSF1, ZNF416, FLYWCH1, MIR183, TMEM115, ARHGEF19, AATF, ARG2, UBE4A, SP8, C1orf50, GDAP2, SLU7, DDX41, MMP17, PNMA8A, ZNF44, FTSJ3, MCUB, IFT46, DACT1, EID2B, WDR3,
LRRC27, MRPL34, DDX28, ZNF223, ZNF182, NFKBIB, AOPEP, MEAK7, DNAJA3, UAP1, PFAS, CHKB-CPT1B, CDKL2, THUMPD1, ABT1, CDC16, PSMC4, CDC20, H3C8, KATNIP, KRT8, SORD, ZNF768, ZNF530, SNORD88C,
ZNF132, SLC25A22, RHOF, ARFIP2, EIF2B5, NEK4, NEK3, MRPS21, RCAN3, FEN1, TSPYL2, NCAPH2, SNORD50A, ATP5MC2, COX10, HIGD2A, RABEPK, DNAJC10, SLC7A2, NAA10, TIMMDC1, CRB2, SLC26A6, FAM50A, NIPSNAP1,
ZNF100, PTMA, RPS12, KANSL3, GTF3A, TAGLN, BRWD1, ATG2A, PITHD1, RPL17-C18orf32, CDC42EP1, OXA1L, MIR3654, COL1A2, NDUFB3, AGGF1, CAPN10, LRRC14, MYBBP1A, MKLN1, DPY19L4, HAUS1, RDH5, ZCCHC3, ACADSB,
IKZF5, CEP78, STRA13, GSDMD, SRP14, TMEM242, LARS2, AIFM1, UBXN1, DHRS7, GLRX5, CDCA8, INTS3, ZNF333, MRPL51, APOM, RBM18, ZSCAN25, RRP8, S1PR3, ODC1, IFT25, CMC4, TMEM70, TRAPPC10,
SNORD58B, ZNF576, PHOSPHO2-KLHL23, ZNF615, SIKE1, MGC72080, MAP2K3, SUOX, GIPC1, SNORA7B, SGF29, SLC38A9, HEXB, OPA3, CIRBP-AS1, ILF2, RNF125, RNF213, C11orf71, HACL2, KAT5, NLE1, NUP214, CHUK, TEAD2,
HDAC6, DMAP1, NARS2, NUFIP1, ATP5PF, TTPAL, ZNF614, SETDB1, ZNF606, PACC1, ZNF426, TNFAIP3, MIR636, MIRLET7G, VAMP2, ZNF334, MTG2, SETD9, IFNLR1, KXD1, H3C10, CPOX, MMACHC, TYK2, FUCA2,
STRIP2, HEBP2, JRK, NAF1, MTHFSD, LEMD2, ACTR3B, RCE1, ATAD3A, RPL10A, ZNF136, CLPTM1L, MEA1, FBXO48, RAD51AP1, MTMR14, LMNTD2, EGR1, NUP37, RELL2, CPPED1, METTL5, SSR2, C8orf33, SNRNP200,
TGIF2, CHTF18, RNF166, UQCR11, TREX1, H4C5, GUSB, RPL17, CES2, LINC00273, SYS1, PPAN, SDHD, EEF1B2, RBIS, BMS1, SRPRA, MED7, EMB, TERF2IP, CKB, MTMR1, TRIM25, MIR125A, APOBEC3F,
NUP107, ZNF692, ARMCX3, LYSET, RAD9A, SENP3, TRIAP1, FKRP, SNORA64, CKAP2L, AGFG2, IGHMBP2, DDX1, RGS5, MAGEF1, BAGE2, ANKRA2, S100PBP, MRTO4, ASH2L, H2AC15, TGIF2-RAB5IF, GPALPP1, ELMOD2, ARMCX6,
ZNF41, MTFMT, PARN, PMVK, RNU6ATAC, PPP2R3B, ZNF511, DTYMK, LRRC8A, EME1, PRRG2, KAT8, ZFYVE1, MARCKSL1, FNBP4, HEATR6, APBA3, FAM89B, DNAJB11, HLA-E, ATP1A1-AS1, METTL2B, PIGX, POLI, NELFB,
WDTC1, BOD1L1, SSNA1, NPM3, NSUN5, VMP1, SLC35F5, LRRC47, MIR4285, CCDC144NL, C4orf46, PCDHGC4, SOX3, LGALSL, ZNF771, NOP53, MIR4721, SLC66A1, ECI2, TIMM10, SUPT20H, MRPS10, GRPEL2, SNORD59B, TCEAL4,
TXNDC15, ZMAT2, NOC4L, ZNF737, SH2B1, ERCC4, RNF6, H4C11, CHKB, VPS35L, SNORD52, SCNM1, FAM204A, ARSA, CBY1, COPG1, MIRLET7A1, CUEDC2, MIR564, AIDA, PRIM1, EEF1AKMT2, UQCC2, TNFRSF8, UBE2M,
RUSF1, CARS2, HSPBAP1, MTG1, OTUD6B, PI4K2A, CPT1C, RNF216P1, GNPDA1, ZNF251, AGPAT1, CCDC138, PIGB, IFT20, RPL21P28, PREB, KGD4, COX5B, GRPEL1, TOR1B, AIP, SDHAF2, ATRIP, CYP39A1, SPAG8,
VPS25, PDLIM7, SMIM11, BRCC3, BMERB1, ESYT1, TMEM203, MTX3, SNORD1A, POLR2J3, PCBD2, HIF1AN, CYP2U1, CENPB, RNF32-DT, SSBP4, MPC1, RND2, DCAF1, CBX6, CCZ1B, SMPDL3B, PSTK, ZC3H10, FBXO10,
DDX5, NDRG2, LSM3, SPC24, RGS16, RPL23AP64, DZIP1L, MIF, TIMM29, CLHC1, PLEKHH3, PKP2, NQO1, CIB2, MIR629, ODAD3, SMYD4, KIN, FAM151B, RCC1, HTR7P1, DPY30, ZIC2, GADD45GIP1, YEATS4,
LGMN, MIRLET7E, BTBD9, IFITM3, SLC35F2, DECR2, CGAS, MRPS17, DRAP1, MTMR4, ADAM17, NDUFA3, KIF2C, PSMD9, U2AF1L4, RPS6KA2, MSRB1, MIR504, INPP5K, SHARPIN, PPIA, EDEM3, OBSL1, RPLP2, TRAPPC14,
GCAT, ZNF217, TMEM94, SPATA6L, UBE2I, MIS18A, TXNIP, GET3, MBTPS2, MORN5, FBXO44, TCEAL8, SNHG11, CENPK, C18orf32, DYNLT1, PYCR3, BBS10, DHCR7, TMEM214, HMGA2, RAB5C, KDELR1, CRY2, TRIM56,
BAGE3, ZNF75A, RPRM, ETFDH, SNORD42A, NDUFA2, RPL21, H2AC17, HDLBP, ZNF628, YIPF2, ZNF329, UQCC3, TIMM8A, TRAPPC4, TRAFD1, GCC2, LRRC45, C5orf34, ADAMTS10, RBM5, BOK-AS1, FERRY3, SMPD2, FADS1,
SHLD2, ANXA2P1, IFT43, METTL17, SNORA28, SLC35E1, SUCLG1, ZNF594, ARL6IP5, RAB19, TMF1, FAM131B, SIK1, CUTC, COA4, PRMT9, TCP11L1, RPS3A, BAK1, XBP1, EP400P1, STAT2, PCGF1, SELENOP, MIR4469,
PMM2, POMT2, GPR108, SLC35B1, AP1M2, ZNF837, NSMCE4A, C21orf58, DERL2, OGDHL, MSL3, KCNJ13, ADAT1, UBL5, MIPEP, PGM2, LIPT1, ZNF274, PCBP1-AS1, SNAPC4, USP21, SNORA16A, ZNF181, ISY1, CDC42SE1,
RMC1, EFNB2, RPL26L1, TWSG1, CKAP2, PPIB, TONSL, KLRG2, PRKACA, INO80B-WBP1, CTR9, ZBED5, MIR3619, SLC4A1AP, GPAM, STOML2, OLFM2, TMEM161A, ARMCX2, SNORD49B, FAM220A, GPC2, NBPF1, BBC3, SUGT1P3,
LRRC42, MAML1, ERVK13-1, SERTAD3, NOMO2, DRC4, ATP1A2, EFNB3, CCT6A2P, SLC25A32, PLPPR3, OXLD1, SPRED3, HSPA5, TEP1, RPL12, MCFD2, TOP1MT, IMPDH2, EPM2AIP1, ALAS1, SSR1, SLC25A1, WBP2, PET117,
COMMD6, COPE, DDX11, RPL27, KICS2, ELF1, MRPL55, WBP1, WDR45, EIF2B1, ZNF691, DNAJC28, CAB39L, NECAP2, MED8, LRRC20, DRG1, L3HYPDH, BBS7, SPINDOC, TRIM22, TEN1-CDK3, KIAA2013, MIA3, BAGE,
CCDC9, UTP14A, H1-3, C1orf122, PABPC1L, H4C8, KIF3B, YY1AP1, FAM174C, BUD23, LAS1L, C11orf24, ZNF57, RPS5, ECI1, COPB1, BET1L, UQCR10, FAM216A, RPF1, RBM8A, SRY, NUP43, GEMIN6, FRRS1,
LRFN5, PPIL6, TSG101, TTC31, CEP55, SMIM12, SRSF2, GRAMD1B, LARP7, IFT81, EEF2KMT, VAMP4, VKORC1, TMEM14C, SV2A, AKAP8, MRPL39, C19orf25, RNASEK-C17orf49, GPATCH1, CAPN7, NAXE, MFN1, EMP2, SGPP1,
AMMECR1L, WDR5B, BCCIP, PPP2R2D, SEC61A1, MIR1256, CETN2, GPR107, NQO2, SNORA70, STAG3, LOXL2, SENP3-EIF4A1, RNF44, DYRK1B, VCPKMT, PSMD8, H3C6, SHPK, LOC100652768, AURKAIP1, KARS1, ENO2, ARPC4-TTLL3, EFHC1,
POLE, TOP3A, EIF1AD, IVD, IDH2, SNX1, RHBDD2, MZT2A, TRAPPC11, NPHP3-AS1, ABCC10, TBC1D25, LOC642852, WDR37, HIKESHI, COG8, DTL, ESRG, ACAD11, SEMA6C, GPKOW, APOL2, SLC38A5, GPX4, SHCBP1,
MIR1827, DNTTIP1, DRAXIN, MRFAP1, TLK2, WDR41, TGOLN2, ZSWIM1, GEMIN5, NAA38, H1-0, MAST1, LCA5, TBC1D8B, ZNF528, DPM3, SAXO6, NHSL3, PODNL1, MSH3, NUDT6, MIR320A, ELF3, COX14, SAP30BP,
RPUSD1, NDUFB1, HPD, ALDH9A1, MRPL28, SCAND3, NOXA1, BCAT2, ADAMTS13, LTO1, F11, GPX8, CD320, MYO9B, B3GALT6, CCN1, CANT1, WWOX, PSMB3, SLFN12, MUL1, CYTH2, CHFR, IGFBP4, STMN3,
TAF5, DPP9, RNF113A, GOSR1, STRADA, IVNS1ABP, SNIP1, SNORA13, ZNF211, DNM1, MST1P2, ZFP69B, RBKS, SNRNP25, SLC39A1, PI4KB, CHTF8, PRPF4, MMAB, GHITM, PLOD3, METTL2A, MYL6, UROD, PMS2P3,
MLLT10P1, SGCB, APBB3, SKIC8, NOP56, NUDT2, TTC4, CCNG2, COPG2, SDR39U1, PSME3, CDC123, TAF8, NKAPP1, ERCC1, MIR200C, SRP54, TCFL5, SNORA71A, SNX4, SLC39A10, HMGXB4, RBM45, RPS25, MIIP,
CCDC157, RCC1L, GLUD1, DMRTA1, E2F5, PCIF1, NFRKB, SUPT4H1, ST3GAL3, IFTAP, TMED4, CDK2AP2, ZNF160, AP3S2, MOCOS, ZIK1, POGLUT2, NPDC1, SNORD4B, DHX37, ARC, SLC35B3, RAVER1, YBEY, LIAS,
ZNF786, MTIF2, ZNF79, CYBA, ZNF622, RPAIN, RPS26, SHANK3, RSRP1, HASPIN, H2BC10, MIR3939, LOC100506207, RNF5P1, SESN1, SNORA55, ZNF488, TIMM9, SNORD100, OAZ1, NUBP2, PIP4P1, PMF1-BGLAP, MOGS, PIH1D1,
LYRM7, STX10, MIR4647, NXF1, ATP5ME, SNHG12, GNB2, PXMP2, HSP90AB1, DNMBP, GGA3, ARHGAP27, FGFR4, NDUFA12, ZNF48, ZKSCAN7, EPB41L4A-AS1, PCOLCE, VWA1, PDAP1, KIAA0586, PCLAF, CNST, C19orf53, TBC1D9B,
RINT1, AKIP1, TSPAN9, CFAP52, SNORD38A, ZNF300, MRPS11, PBK, SBDS, ANKRD49, LETMD1, SLC25A19, SLC25A39, NIP7, CCN2, ALG6, C8orf58, PMS2P4, TRMT61B, SNORD32A, TMLHE, SERINC4, AIG1, ST3GAL4, FZD8,
EMC1, ARHGAP19-SLIT1, BORCS8-MEF2B, SYT10, ITFG2, HABP4, APEX1, RCAN3AS, COL6A1, MRPS25, RBM48, CCDC28A, KLC2, FBXO46, RBM28, VMA22, MECR, MINDY4, TSPAN6, DNAH3, IER2, LOC100289561, SUMO1P3, GPR139, WDR90,
TIMM44, RRAGB, WDR77, LZIC, UQCRQ, PNRC2, PLA2G6, SNORA31, EPM2A, ARL3, CTDNEP1, ZNF717, PIMREG, PPP1R3D, BAG5, SNORA60, MIR21, RPL23A, RFC5, SMG8, MORN2, METTL16, TRIM45, CFAP119, PGGHG,
SELENOO, PPCS, NTAQ1, COX8A, DNAJC9-AS1, PDK2, RAB42, ZBTB3, TEX2, ME1, KATNB1, ZNF213, SIN3B, SART1, GPN1, STC1, LOH12CR2, APH1A, PCGF6, PHLDA1, HMOX2, UBR7, TMEM216, PABIR2, AIMP2,
SCRN2, ZFAND4, ASNSD1, SEC23B, SNORD45A, SNORA17A, TIMELESS, FBXO8, ZC3HAV1L, CYB561D2, TOMM34, ZNF510, ANGPTL7, HARS2, MAP2K2, C5orf24, KIF20A, ZNF765, PDCD11, MAP3K13, ALG2, CDCA3, TSC2, TOX4, DRC8,
RBL1, TCEANC2, ZNF410, TRAPPC2L, LDHA, DPH1, MTOR, AHI1-DT, SMDT1, EPHA4, C11ORF48, PML, PRR5-ARHGAP8, DCTPP1, TXN2, NIBAN1, NCSTN, COX6B1, XTBD1, SNORD2, SPRTN, DBR1, DYNC2I1, FXYD5, PRKD2,
ISY1-RAB43, TMEM126A, INTS5, SGO1, ANKRD54, PSMC5, RBAK-RBAKDN, PCDHGA11, LOC728743, SNRPD2, DUS2, MSL1, PLPBP, ZNF81, ACAD9, GPR137C, ALDH16A1, PAAF1, MIR92A1, COPS7B, CRYZ, ABCC5, MAPK7, TMEM43, ARRB1,
RMRP, FRA10AC1, HGS, CTTN, SPOUT1, GGH, ARHGEF16, WRAP53, DDX23, ANAPC4, BECN1, ZMAT3, FIBP, ZNF35, CHPF2, ERAL1, NDUFV1, OLMALINC, SPAG5-AS1, MIR4727, OCIAD2, SNORA17B, RPL8, FARSA, PRMT3,
CAT, PATL1, RPL18, BLOC1S4, ZFYVE26, ARMH3, ZNF429, CNPY2, PCDHB5, FZD2, ZFAND2A, LOC653513, ESRRA, PARS2, DHX34, TVP23C, BBLN, TFDP2, SLC27A3, SNORA52, SMUG1, MMP15, CENPH, SEPHS2, EIF3D,
SNORD121B, SYT4, RIMS3, ASPSCR1, IL1RAPL1, TMEM205, TRAK2, CHCHD1, ZNF668, GLYCTK, TMEM95, GLOD4, PARP6, DHRS11, MANF, FBN3, MRPS30, NDUFS7, TMEM250, UBTF, ZNF235, ATP6V0B, ACAD8, MRPL43, ZSCAN22,
ZFP90, SPATA7, TYW1, RAB39B, MED23, SETD6, MLH1, ZNF263, LIPA, ICMT, LOC283922, ACP6, ZNF16, USP4, BCL2L12, TYW5, TMEM177, ZSWIM8, ZZEF1, ZNF579, MOAP1, UQCC1, POP1, MIR3656, HDHD3,
CCDC159, UBQLN4, RNF187, NOSIP, EDRF1, MRPL52, APAF1, BRIP1, SNORD99, FBXL6, FAM156A, CLP1, SERGEF, ZNF567, DNAAF8, TAFAZZIN, BTBD6, EDC4, SLC16A9, ARHGEF39, PSCA, BSDC1, CNPPD1, SAT1, ANKMY1,
ZNF417, MORF4L2, ECE2, COPA, SMCR8, SDHAP2, GTPBP8, EBNA1BP2, RAB3A, MPI, ATXN2L, TRAPPC1, NKAIN1, MIR4784, GDE1, MCRS1, GTPBP1, TPI1, TOB2, FBXO3, RPL24, MRPS33, CCDC82, FDXACB1, BRAT1,
SNORD54, PRMT7, DNAJC27, YPEL3, SNORD51, MAGOH, ARRB2, SNHG29, TMEM253, ODR4, BORCS5, DENND2B, INTS8, USP16, ZNF547, LINC00467, SGSM1, TMED9, RALGDS, USF2, CTNS, BCL2L2-PABPN1, GIT2, MSANTD3-TMEFF1, ZNF222,
PAFAH1B2, LRR1, SNORA79, RPS10-NUDT3, ZNF304, TBC1D5, CENPM, CIC, ZNF345, BRAP, EPC1, RSPH3, TAF3, KDM4D, GLE1, GBA1LP, TMEM192, SNHG32, MIR3155A, TOP3B, TMEM14EP, SORT1, LOC642846, SOCS3, KDM1B,
CHMP1B, A2ML1, NLGN2, DBNDD1, MRPL11, CSF2RA, PRMT6, LAMTOR4, MAP2K7, ZNF337, ALG1, MAD2L1BP, NAT14, H2BC15, MTARC1, PLAA, METTL23, STEEP1, TPST1, TRABD, CCDC163, NDUFS8, RPUSD2, DIP2C-AS1, CTC1,
CFAP68, KLHL22, ZWINT, RECQL4, ARPC3, NEU3, PGBD1, DFFA, MERTK, DDRGK1, TMEM50B, SLC35H1, KCTD7, MNT, SLC35A4, THOC6, POLR3K, LRRFIP2, MAP9, STEAP3, MIR302A, BCAS2, MARVELD3, PSMC3IP, PLRG1,
TEC, LIN52, NADSYN1, SCARNA17, MIR4449, CFAP210, ASF1A, DDX12P, ARHGAP1, EXPH5, ZNF660, ALYREF, YRDC, EIF3F, MIR4745, LINC00685, JKAMP, TIMM22, MRPS18C, TSTD1, VPS26C, FAM185A, PYGL, ZNF175, SLIRP,
POLR2M, MBD1, MIR4664, SNORA21, NSUN4, SEC24A, RBM19, ZNF836, RARS1, PHB2, GUF1, CRTC1, MAN2B1, ZBTB8B, SAT2, CLK2, MIR200B, MIR130A, RPS21, CACNG8, HIBCH, EXD2, ZNF646, TRNT1, NCAPD3,
PDCD5, GATC, SAPCD2, LOC100288069, RSAD1, ISOC2, PRKRIP1, LYSMD2, PSMA4, VCAN, NGDN, CZIB, DPH2, FN3KRP, PMPCA, SPRYD4, DDA1, SLC25A51, TNK2, ANKRD29, CPSF1, CDC25B, CEP97, FOXJ2, JMJD7,
UFL1, TTC14, MPV17L2, MDK, AHSA2P, RAD54L2, DCAKD, SNORD4A, KDM2B, ZSWIM7, RFC4, SNORD45B, MIR3687-1, FTH1, TECPR1, ENSA, PPARD, LOC391322, PARP2, CIT, QRSL1, SDHB, SLC25A46, STXBP1, RNF103-CHMP3,
BAX, REV3L, ERCC2, PYCR2, CLASRP, ARHGEF7, AGBL3, SLC35G6, ARSK, PIPOX, ZWILCH, ADAMTS4, ZNF420, EEF1AKMT3, ZSCAN21, DIS3, GLI1, RAD1, ZNF45, SCARNA1, CCDC71, COA5, MIR191, CREB3L4, DYNLT2,
WDR83, ANKRD52, DHFR, HPF1, CEP162, BPNT1, ZNF526, ZNF264, ILK, CAVIN3, CD40, H3C12, IRF6, ABCF2, SGSM2, HADHB, ZMYND19, MIR3648-1, RUSC1-AS1, SNORD12C, ALG10, WFDC2, MIR4691, SNORA68, PIGA

Gene list: H3K79me2_H1-hESC_hg19_1
